# POGK (pogo transposable element derived with KRAB domain)

Organism: Homo sapiens
Source: ChEA3 tissue library, muscle
Content: genes co-expressed with the factor in samples of this tissue

Co-expressed genes (300):
MSH6, IPO9, HMGN1, NONO, XPO5, RBM12, SMARCC1, CPSF6, TOPBP1, ADNP2, HNRNPC, SMARCA5, TMPO, CAND1, YWHAZ, PRMT6, SIKE1, DHX9, RBBP8, MCM3, CAPRIN1, FAM169A, SUPT16H, NIPSNAP1, GMPS,
RCC2, AKIRIN1, MATR3, RBBP4, IGF2BP3, ARL5B, PRPSAP2, SET, HOOK1, SGPL1, MSH2, CHD4, TICRR, SRSF11, HACD3, PHF6, PANK3, HNRNPK, TCF20, DHX15, SALL2, LRRC1, DLG3, NUDT21, JADE3,
BTAF1, HDAC2, HMGB3, SFXN1, SMARCA1, NASP, XRCC5, VPS35, DNAJC6, DTL, KNTC1, TRIM27, CNOT6, AFDN, SPECC1L, SLC38A1, SUZ12, KDM1A, BLM, NSD3, IGF2BP1, SPIN1, KHDRBS1, NRAS, CCSAP,
SF3B1, PAPOLA, LMNB1, DNA2, SS18, BUB1, SMC4, SF3B3, HNRNPR, JPT2, CDC7, PHGDH, ZSCAN12, SMC3, ABI2, CDK2, SMARCAD1, ISYNA1, ZDHHC13, MASTL, RFWD3, RNF40, SFPQ, SINHCAF, RAD51AP1,
ETV1, CMTM4, TEDC2, MEX3A, PLEKHA8, CHEK1, SPIN4, CDC23, SRSF1, SUCO, FANCI, SENP1, ZNF286A, CCDC14, SCML2, NUP50, LIG1, BRIP1, ZNF711, RMI2, SF3B2, TPR, NSD2, ZNF48, MTA2,
TROAP, EME1, KIF4A, LRCH2, ETNK1, KIF23, RPL5, SEPTIN8, KPNB1, CTPS2, TIMELESS, MCM4, YWHAQ, FANCA, HLTF, TUBB8B, RP11-382A20.3, FMR1, RBMS1, RAC3, LIN9, RPS6KA1, GINS1, TUBB, NCAPH,
GTF3C4, MACROH2A2, SLC35B4, HS2ST1, TRPC1, DCAF7, SRSF3, SMARCD1, CDC6, PRC1, TP53BP2, BAZ1B, ZBTB5, PAXBP1, RFC4, SPRING1, CDH2, TUBA1B, ARHGAP19, TRIM11, HAUS6, PAICS, DSG2, TONSL, SPAG5,
CHD8, TRIM33, E2F5, TRIM24, KLHL9, NUCKS1, MIEF1, PKN2, PITPNB, SHTN1, ATP1A1, PCDH7, CDC25C, NEIL3, YARS1, CBL, KCTD15, ADAR, FBXL19, KIF11, NEK3, SEPTIN3, MAPK1IP1L, CPSF1P1, RNF2,
LRRC40, DIP2B, MARCKSL1, CAD, PFAS, RIMOC1, NUP133, PTPN13, RBM11, POLD1, ARHGAP42, VANGL2, AGBL5, CDK12, CENPU, DEPDC1, EXO1, PLK4, MCM10, TDG, LDHB, TARS1, EZR, TMEM183A, TTK,
THOC2, PRKCZ, CDC25A, NDC1, FUBP1, LRATD2, HELLS, HIC2, CDT1, NUP205, KIAA0753, PPAT, ZWINT, WEE1, USP1, C3orf52, IQGAP3, FERMT1, NEMP1, MOV10, FBXO5, TGIF2, CTNND1, YTHDF2, MYBL2,
WDHD1, MAP9, EWSR1, IGSF3, STARD3NL, TOP2A, CASP2, ECT2, MCM6, DDX17, NECAP1, XPO1, ELP1, ESPL1, DNMT1, FOXM1, CDK1, MIB1, GRIP1, CBS, DONSON, CBX2, RFC5, SMARCE1, CCNJ,
ENTPD4, ILF3, NUP160, DIS3, HMGXB4, RBM15B, BUB1B, WAC, REPS1, U2SURP, CDCA5, MYEF2, CSE1L, HNRNPU, ROBO1, DZIP1L, PALM2AKAP2, MFHAS1, SIPA1L2, SV2A, FANCD2, NUSAP1, CCT4, KIF2A, TACC3
